dorzolamide
Homo sapiens, Harmonizome dataset CTD Gene-Chemical Interactions

5,6-Dihydro-4H-thieno[2,3-b]thiopyran-2-sulfonamide 7,7-dioxide in which hydrogens at the 4 and 6 positions are substituted by ethylamino and methyl groups, respectively (4S, trans-configuration). A carbonic anhydrase inhibitor, it is used as the hydrochloride in ophthalmic solutions to lower increased intraocular pressure in the treatment of open-angle glaucoma and ocular hypertension. (Chemical Entities of Biological Interest Ontology, CHEBI_4702)

Link: http://ctdbase.org/detail.go?type=chem&acc=C062765
Set type: chemical
Association: gene-chemical associations by manual literature curation
Measurement: association by literature curation

Genes (2):
CA2, CA3
